Organism: Homo sapiens
Source: Harmonizome dataset HMDB Metabolites of Enzymes
Set type: metabolite
Association: protein-metabolite associations by manual literature curation
Measurement: association by literature curation

Genes (34):
APOE, MGLL, MTTP, DGAT2, LIPE, APOA5, LIPC, APOB, CPT1B, APOA1, CES1, MOGAT2, LIPA, CD36, PNPLA4, P4HB, SLC27A1, DGAT1, PNLIPRP2, CEL, PLB1, APOA4, LIPG, PNPLA3, LIPF,
PNLIPRP1, APOC3, CPT2, PNLIP, MOGAT1, CPT1A, CETP, LPL, MOGAT3

Gene list: TG(14:1(9Z)/20:4(8Z,11Z,14Z,17Z)/20:1(11Z))
Link: http://www.hmdb.ca/metabolites/HMDB48303
